Organism: Homo sapiens
Source: DSigDB
Evidence: kinase inhibitor profiling, GSK panel

Targets (2):
- IKBKE (inhibitor of nuclear factor kappa B kinase subunit epsilon): 8.32% of control activity at 1uM
- KIT (KIT proto-oncogene, receptor tyrosine kinase): 14.26% of control activity at 1uM

Compound: GW439255X
